Organism: Gallus gallus
Source: miEAA, miRBase Seed family mature

microRNAs (1):
gga-miR-18b-3p

microRNA set: ACUGCCC
